# succinate-CoA ligase (ADP-forming) activity (GO:0004775)

Organism: Mus musculus
Source: miEAA, GO Annotations indirect mature

microRNAs (2):
mmu-miR-124-3p mmu-miR-15a-5p
